# r5 part of magnocellular medial vestibular nucleus

Organism: Mus musculus (genes given as human orthologs)
Source: Harmonizome dataset Allen Brain Atlas Adult Mouse Brain Tissue Gene Expression Profiles
Set type: tissue
Association: gene-tissue associations by differential expression of gene across tissues
Measurement: gene expression by in situ hybridization

High expression (656):
TCAIM, KLK7, SCGB3A1, GAS2L1, RECQL4, MS4A5, CYP7A1, ERAL1, RIC3, DDX52, OR8D4, GGA3, ZNHIT1, PLEKHN1, ASB14, BCL2L14, RINL, AZGP1, SLCO2B1, GSTM3, XIRP1, C1QBP, TBC1D15, LDAH, FAIM2,
GLS2, UBE2R2, MAP2K7, GATA1, ZNF319, SLC10A6, ZNF654, ACAD9, RPL17, PDE12, IGSF23, ERCC8, NDUFAF7, SOX21, PAIP1, GPATCH11, SDR39U1, PLA2G4A, KRT222, DMGDH, RXFP4, WASHC3, CCDC174, TMEM252, TLR8,
OSBPL7, TRMU, SYMPK, LLGL1, FKBP2, ARHGAP15, SALL4, BBS2, RNASEH1, IVD, GTF3C6, NDUFB8, RABGAP1, TET2, OGDHL, MRE11, RAB3A, ERCC5, TEX2, LIPE, DDX59, PCSK7, FUT9, KLHDC7A, THOC7,
LIN52, MAP1LC3B, DNAJC27, PRKAR2A, KLF1, IFNLR1, BLOC1S5, RPL28, PBDC1, KCNJ1, NAP1L4, KLRD1, PID1, SLC16A1, PSMC1, NUDT5, METTL15, DIS3L, PPA1, MMEL1, BCL6B, TRIM72, SLC10A3, PSTK, TMEM87A,
TTC9C, RASSF5, TIMM9, GTPBP3, RPP14, PALS1, CA5A, KDM5D, FDX1, DMXL1, TYMS, GIMAP1-GIMAP5, MRPS10, SLC7A7, IFIT2, TICRR, SLC25A40, STK31, SMG8, TMEM39A, ZBTB49, NCDN, STAM, APOO, AIMP1,
BRF2, AMER1, ZNF367, CAND1, GPR143, TYW2, EIF3J, ESD, ORC4, TXNDC16, CCDC43, PRMT3, PSMF1, KLHDC9, SHC4, ARHGEF37, NPC1, ZNF326, HS6ST1, PIGB, PARD6A, ARMCX6, PCYT1B, FAM227B, ITPKB,
AGAP1, GADD45GIP1, SLC30A9, ANKRD28, COG6, FYTTD1, SRP68, CAVIN4, UFSP2, MPC1, RD3, SRP19, HMGXB3, SAE1, SLC35B3, PLEKHH2, LRRC71, ENPP4, ECM1, TLR5, KLHL29, KYAT3, MRPS18C, SUCNR1, STARD9,
MSH3, CAPRIN1, SVOPL, MSGN1, PRR18, NPRL3, FBXO40, TGFBR3, FMO3, GORASP2, TRMT10C, STAU2, KRT73, PAF1, PCDHB1, GLRX3, TAS2R60, LAMTOR2, RTRAF, MIX23, LRRC27, KCND1, IDH3B, FSIP2, PSMD7,
MUL1, URB2, FST, OR10W1, MCF2, CNNM2, NT5C3A, MRPL18, SLC25A12, LRBA, STAB2, ACTB, QRSL1, CCDC51, GMPR, YPEL4, MAP3K4, POFUT2, CUL9, APLP2, USP20, PYROXD1, CLN8, NDUFA3, MIA2,
WARS1, GPX2, EIF3H, YPEL1, UQCR10, FAM135A, CIAPIN1, AQP11, ZNF707, ING1, ZDHHC19, RND1, LRRC61, PPIP5K2, CPD, IARS2, OSTN, PTRHD1, TRIM7, PRPF18, GALNT12, NDUFAF4, UGGT1, ENAH, MRPL34,
USP8, TONSL, C11orf24, MRM1, RND2, TRPV6, CPTP, NKIRAS1, AGO1, EEA1, TUBB1, GAN, OSGIN2, ITPKC, SHARPIN, BEND6, FANCA, MRS2, OAT, BRI3, KATNIP, OR6F1, C4orf50, TMEM208, TTBK2,
DDX21, BPIFC, RNF220, COX6B1, TEDC1, HAGHL, SSBP3, ZFP91, ADGRE1, MRPL20, ANKRD34B, YARS1, ACYP2, BICD2, TIMM23, USPL1, GANC, ANKRD13D, SORL1, TRAP1, EEF1E1, PTH, EPB41L3, FBXL15, AVL9,
SS18L2, PGP, CHMP3, GPBP1L1, ATP6V1B2, ALG1, RASSF4, LMTK1, ABRAXAS2, SOX11, FANCM, SLC25A17, MDH1, SLIRP, SPDL1, DIPK1A, CIBAR1, ACAD11, SNN, RIDA, ACBD3, ZNF804B, RAB3GAP1, NIPA1, MARCHF10,
TRMT1L, FOXO4, EPHB2, GJA3, TBC1D2B, DRG1, ZDHHC3, BATF, SLC4A8, HAS3, BTBD2, THEM6, C10orf88, TRIM37, MRPS7, SELENOO, MECR, LIPF, HPS3, SPR, CSGALNACT2, MOB2, SLC25A3, BBC3, ETHE1,
SCAPER, GTPBP2, PHB1, PDE7A, RNF208, ABCB9, FBXO33, LIMS1, LRPPRC, P2RX5, CDKL1, LGALS2, UNC5A, COG7, SH2D3C, RHOT1, ART3, SGCB, S1PR4, NIPA2, TMEM253, PSMC2, GLB1L3, ATP6AP1, LETM1,
FHDC1, TRPM7, SOS1, ERMP1, FBXO11, SKP2, MECOM, MSH2, AUH, SEPTIN2, SLC25A39, DRC2, CSNK1G2, FGFR2, PRMT9, KCNQ2, IGHMBP2, ODR4, SRP72, MARK1, SPICE1, GUCY1A2, ATF4, DCUN1D4, VEGFD,
NAA50, TCIRG1, RHOV, ZNF274, TBX15, SCO1, TMEM61, NPLOC4, FBXO3, MRPL37, RDH14, FUCA2, KIAA2013, GSDMD, TOR2A, PRDM11, NPHP3, ASAH2, TMX2, PIGQ, DEXI, SNRNP48, PYCR2, SHLD1, PHOX2A,
ANAPC2, PPP1CB, ARL2, PHKG2, STX8, NUAK2, SCN1A, TYMP, RNF212, NEK9, KIFC3, PRSS36, MBNL1, SYNCRIP, MED19, LRRC3C, EPRS1, NDUFB5, TTK, SNRPB2, FNDC5, XIAP, ODF1, P3H2, MRPL47,
VSIG10, RNF128, BRS3, WASHC5, CAPN3, ST3GAL1, CKB, NFS1, DDX47, ATG3, C16orf86, TMEM184C, USP44, LOC100505478, UBE2M, NDC1, PAK4, SLC25A37, UMODL1, DUS2, COPG2, E4F1, NCKIPSD, DNAJA2, CHCHD10,
TRMT2B, TSLIG3B, JAK3, BOD1L1, NOTCH1, DISP2, IPO4, RNF157, SLC24A1, HELQ, MVB12B, SLBP, WNT6, WDR7, MRPS9, FBXO9, CALR, SLC23A2, ABCC2, PRELID3A, ASIC5, STX12, NOM1, IL4, RANBP10,
TMEM25, MARCHF5, SNUPN, PYCR1, C1R, ATG2A, PANX2, ZFP3, RASEF, PHOX2B, TMEM260, SFMBT1, NSMAF, LSP1, PPP1R14A, DDX1, COXFA4, MOB4, ESRRG, UBE2N, SH2D1B, SYT3, PLBD2, NR1H2, CEP43,
EXOSC1, CCT4, MFN2, PYGB, B9D1, DTX3L, BABAM1, KLC1, CD69, DACH2, DNMT3B, ADAM23, SIK3, CLCN6, CAB39, PAX8, FASTKD1, PARG, DOCK11, ABCC1, SLC25A25, TSTD1, CORO6, TC2N, ZNF704,
SEC23A, RNF4, NFE2L1, LAMB1, PEX16, AKT1, MRPL4, ZNF398, TTC39B, KNOP1, MAVS, KDM6B, HSPD1, IFT43, RP1, ADAMTSL4, IGDCC4, G0S2, AP1G1, GPR180, DYNLT2B, HHATL, OCIAD1, GRSF1, GTPBP10,
SCN8A, ATP5PO, PRLHR, NUDCD1, SMU1, CCDC42, CEL, LNPEP, EBAG9, PHF21A, RNF152, TBXT, NXPE3, AEN, AMPD2, SEC23IP, RNF113A, GLRX, POM121L2, MAP1LC3A, ABCA13, ARID3A, FASTKD3, AGPAT3, CCT3,
ZNF397, TIGD4, C14orf119, ARL2BP, OSM, NOX1, APOL2, BLTP3A, DNA2, SPAG4, PIF1, KLHL12, PTPRCAP, UBD, GTF2F1, KNDC1, LARP7, NFYC, ATP5MF-PTCD1, COX14, GOLIM4, MUS81, SUMO1, TRAK1, PPP2R2A,
CRPPA, NAT10, GID8, BCAS3, HDHD2, CENPN, CDS1, THOC5, APLP1, YJU2B, GLRB, ERI2, TSPAN12, TATDN1, DMBX1, KIN, CLEC5A, ELAVL3, ALDH1L1, SPG11, CCDC13, NKRF, RPL12, SMAP2, SUSD1,
NDUFA5, DYNLT5, PGS1, BTNL9, LRRCC1, BCL2L1

Low expression (360):
NXPH3, SLC35F4, XRCC2, RCC1, LIPG, P3H3, PDE6A, TMEM144, PLAC1, CYRIA, INPP1, ZPR1, SPINDOC, NEMP1, RAB5C, RAD51AP1, RBP4, KRI1, MCM3, MLF2, CD300E, SQOR, NFU1, UCMA, HOXC12,
FBLIM1, LRRC40, LPCAT3, POLR3H, SHTN1, ETV4, MGAT1, RNASE13, MISP, SLC17A4, RAD54B, NUPR1, LHX2, OR52I2, SLC66A1, HSD3B7, CCNG1, SLC16A11, SERPINA1, TNRC18, FOXH1, RASSF1, CIMIP5, PDZD11, RNPC3,
LRRC18, CCSAP, GNMT, CIAO3, SYPL2, ACO1, ARHGAP1, LECT2, GDF6, LLGL2, C19orf25, MYLIP, LSM2, UNK, RFC3, ARPP21, SEC63, OR11L1, RASL11A, MID1IP1, TOMM6, EXOC3L4, TSPAN14, GATA2, NATD1,
USF1, AQP3, TMEM95, GFPT2, CBX2, XPO1, SLA2, PRSS23, VAX1, SRSF11, CMIP, TOR4A, THAP2, CXCR1, ESM1, ENOX1, AMBN, ARG1, CTNND1, H2AC15, CPSF7, LSM6, HS1BP3, KRT8, E2F2,
GPR132, SSR3, SYT1, GIN1, PIP5K1B, UHRF1, CYYR1, LYPD5, RETN, TMEM168, MOV10, GRHL1, CALHM5, CUL2, VSIR, ZSWIM1, FERMT1, RLBP1, PNPLA1, CASP8, FHIT, MTX1, NOP16, CLDN8, CCAR1,
PAN3, BDKRB1, NCAPH, SGIP1, PLB1, ETV5, ILK, STK32B, OTUB2, UBXN2A, EBP, NOX4, NECAP2, ZNF22, GRK5, OCIAD2, MAGEH1, CINP, RSPO3, KLK12, RGS1, THAP1, LAP3, WIPF2, DUOXA1,
PLOD2, FGG, CRY2, TNFRSF13C, MTERF4, EMC2, SDCCAG8, FBP2, GBP7, ASTN1, LZTS3, IRF5, PLEKHG6, AP5M1, OR2T8, ITM2B, ZHX2, CYP20A1, TLCD4, ZC3H10, CCNB1, MAP2K1, PLXNC1, DPF1, MTMR9,
MBL2, TOM1, ARX, CYP7B1, B3GNT3, IL2RB, SYTL4, KCNH5, SLC7A11, OR4K2, GBA2, E2F1, EIF4EBP2, SLC16A13, MTG2, PIERCE2, LSM11, TBC1D10A, RFLNB, IFIT1B, L3MBTL3, SMC5, AIPL1, PCDHGA12, LHX6,
IGFBP5, ADAM29, DAB1, PRKCA, ZIC2, LRRK2, ARHGAP17, LYPLAL1, TSPAN10, PIP5K1A, TRAPPC5, PCDHGB6, HMGN1, GPR26, CD37, ARSI, PLA2G2F, GSC, TTC8, ZMAT5, LOXL4, SERPINA10, RBM39, VASH1, CCL2,
RNF144B, FYN, SNX24, SPNS3, FRMD6, DLGAP1, POU4F3, CCN4, FRMPD2, PELI1, WDR5, EPOR, SH3BP2, POF1B, DCDC2, TRIM47, POU4F2, ACADVL, KMO, INTS8, FOS, MTPN, KLHL3, DCAF12L2, FAT4,
GLDN, SLC6A6, HPS1, BHLHA15, LMO2, KDM3A, SMC4, MARVELD1, NADK, DNASE1L3, SLC1A5, RFX3, ACTL9, MACROH2A1, VEGFA, AUP1, HNRNPU, TGFB1I1, EGR1, PSMB8, COL22A1, DTX3, CYB5B, SELL, PSMG3,
TOP2A, LCN2, FCRL1, ZSCAN20, SSTR4, RYR1, UGT1A3, SLC68A1, PITX2, MMP3, OSBPL3, FGD6, FLI1, CNFN, NR3C1, PLA2G10, KLF4, ANO9, SPATA4, LYG1, SLC17A9, AADAC, SGCZ, DGKG, LIX1,
DUSP6, CDK7, TAFA3, SGCE, LIF, CYBB, METAP2, TSNAX, SCRG1, TENM4, ZFP36L1, SLTM, EFNA5, C1QTNF9B, GTF2E2, TMOD1, PKNOX2, TRIL, MPIG6B, ADGRF2P, DYNLT4, SLC9A9, RNASE12, MATN4, REEP3,
TTLL3, CEMIP, PER1, ZNF865, KLF5, ARL4A, RPS2, IER3IP1, EFCAB5, CHMP4C, UQCRQ, POLE2, GLDC, OSGEP, PRRG3, CARM1, SLC36A2, AMACR, SERPINI2, NOS2, DPY19L3, ADAMTS8, SURF4, SSH3, SEBOX,
MMD, PRKAR2B, TRDN, KRT15, NABP2, CA4, MYOZ1, GTF2H1, MYOD1, TMEM109
